Organism: Homo sapiens
Source: Harmonizome dataset TISSUES Curated Tissue Protein Expression Evidence Scores
Set type: tissue
Association: protein-tissue associations by integrating evidence from manual literature curation
Measurement: association by literature curation

Genes (10):
AQP1, CD44, CHI3L2, CILP, GDF5, HSPA5, SLC2A1, SLC2A3, SLC2A9, SYVN1

Gene set: joint
The point of contact between elements of an animal skeleton with the parts that surround and support it. (BRENDA Tissue and Enzyme Source Ontology, BTO_0001686)
